Human monocytic ehrlichiosis
Homo sapiens, Enrichr library Rare Diseases AutoRIF Gene Lists

Set type: genes associated with a disease
Resource: https://amp.pharm.mssm.edu/geneshot/

Genes (82):
- ADAM17 (ADAM metallopeptidase domain 17)
- ADAMTS13 (ADAM metallopeptidase with thrombospondin type 1 motif 13)
- ATG5 (autophagy related 5)
- BAX (BCL2 associated X, apoptosis regulator)
- BCR (BCR activator of RhoGEF and GTPase)
- BECN1 (beclin 1)
- BSG (basigin (Ok blood group))
- C6 (complement C6)
- CASP1 (caspase 1)
- CCL2 (C-C motif chemokine ligand 2)
- CCL20 (C-C motif chemokine ligand 20)
- CCL3 (C-C motif chemokine ligand 3)
- CCL5 (C-C motif chemokine ligand 5)
- CCL7 (C-C motif chemokine ligand 7)
- CCR1 (C-C motif chemokine receptor 1)
- CCR2 (C-C motif chemokine receptor 2)
- CD14 (CD14 molecule)
- CD34 (CD34 molecule)
- CD4 (CD4 molecule)
- CD44 (CD44 molecule (IN blood group))
- CD63 (CD63 molecule)
- CD68 (CD68 molecule)
- CLPB (ClpB family mitochondrial disaggregase)
- CSF3R (colony stimulating factor 3 receptor)
- CXCL1 (C-X-C motif chemokine ligand 1)
- CXCL12 (C-X-C motif chemokine ligand 12)
- CXCL13 (C-X-C motif chemokine ligand 13)
- CXCL2 (C-X-C motif chemokine ligand 2)
- CXCL9 (C-X-C motif chemokine ligand 9)
- CXCR4 (C-X-C motif chemokine receptor 4)
- CXCR6 (C-X-C motif chemokine receptor 6)
- ECHS1 (enoyl-CoA hydratase, short chain 1)
- FAS (Fas cell surface death receptor)
- FGG (fibrinogen gamma chain)
- GPI (glucose-6-phosphate isomerase)
- IL10 (interleukin 10)
- IL15 (interleukin 15)
- IL17C (interleukin 17C)
- IL1R2 (interleukin 1 receptor type 2)
- IL21R (interleukin 21 receptor)
- IL2RG (interleukin 2 receptor subunit gamma)
- JAK1 (Janus kinase 1)
- JAK2 (Janus kinase 2)
- KIT (KIT proto-oncogene, receptor tyrosine kinase)
- KY (kyphoscoliosis peptidase)
- MAP2 (microtubule associated protein 2)
- MAPK1 (mitogen-activated protein kinase 1)
- MBP (myelin basic protein)
- MIP (major intrinsic protein of lens fiber)
- MKI67 (marker of proliferation Ki-67)
- MYD88 (MYD88 innate immune signal transduction adaptor)
- NFKBIA (NFKB inhibitor alpha)
- NLRP1 (NLR family pyrin domain containing 1)
- NLRP12 (NLR family pyrin domain containing 12)
- NOD1 (nucleotide binding oligomerization domain containing 1)
- NOD2 (nucleotide binding oligomerization domain containing 2)
- NOS2 (nitric oxide synthase 2)
- NOTCH1 (notch receptor 1)
- NUP37 (nucleoporin 37)
- OMP (olfactory marker protein)
- OSCAR (osteoclast associated Ig-like receptor)
- PIK3C3 (phosphatidylinositol 3-kinase catalytic subunit type 3)
- PLEC (plectin)
- POLI (DNA polymerase iota)
- PYCARD (PYD and CARD domain containing)
- RAB5A (RAB5A, member RAS oncogene family)
- RAG1 (recombination activating 1)
- RAG2 (recombination activating 2)
- SNAP23 (synaptosome associated protein 23)
- STAR (steroidogenic acute regulatory protein)
- STAT1 (signal transducer and activator of transcription 1)
- STX16 (syntaxin 16)
- TERT (telomerase reverse transcriptase)
- TF (transferrin)
- TICAM1 (TIR domain containing adaptor molecule 1)
- TLR2 (toll like receptor 2)
- TLR4 (toll like receptor 4)
- TNF (tumor necrosis factor)
- TNFRSF9 (TNF receptor superfamily member 9)
- UCK2 (uridine-cytidine kinase 2)
- VAMP2 (vesicle associated membrane protein 2)
- WASL (WASP like actin nucleation promoting factor)
